# negative regulation of supramolecular fiber organization

Organism: Mus musculus
Source: miEAA, miRPathDB GO Biological process mature

microRNAs (6):
mmu-miR-186-5p mmu-miR-1306-5p mmu-miR-466o-5p mmu-miR-142a-5p mmu-miR-466c-5p mmu-miR-466b-5p
